# olfactory epithelium

Organism: Mus musculus
Source: TISSUES (Jensen lab), knowledge channel; confidence from 1 to 5
Aspect: BrendaTissueOBO

Pseudostratified epithelium lining the olfactory region of the nasal cavity, and containing the receptors for the sense of smell.

Genes annotated directly (1):
- Cntn4 (contactin 4): confidence 4, UniProtKB-RC

Identifier: BTO:0000108
Parent terms: is a nasal mucosa
